methylmalonic acidemia and homocysteinemia cblX type
Rattus norvegicus, Alliance of Genome Resources disease annotations

A methylmalonic acidemia characterized by onset in infancy of severely delayed psychomotor development, failure to thrive, intellectual disability, and intractable epilepsy that has material basis in hemizygous or homozygous mutation in the HCFC1 gene on chromosome Xq28.

Identifier: DOID:0111814
Synonyms: combined defect in adenosylcobalamin and methylcobalamin synthesis, type cblX; HCFC1-RELATED CONDITION; MAXCX; METHYLMALONIC ACIDEMIA WITH HOMOCYSTINURIA, TYPE CBLX; methylmalonic aciduria with homocystinuria, type cblX; MRX3
Parent terms: is a X-linked recessive disease; is a Methylmalonic Aciduria and Homocystinuria; is a X-Linked Intellectual Developmental Disorders
Evidence codes: IEA electronic annotation

Associated genes (1):
- Hcfc1 (host cell factor C1): implicated via orthology, IEA based on HCFC1 (Hsa), Hcfc1 (Mmu)
